Structure: umbilical vein
Species: Mus musculus
Database: Alliance of Genome Resources curated wild-type expression
Identifier: EMAPA:36018
Parent terms: is a umbilical blood vessel
Child terms with annotated genes: umbilical vein embryonic part (4); umbilical vein extraembryonic part (14)
Aspect: anatomical structure

Genes expressed here (48):
- Ccm2 (cerebral cavernous malformation 2): (TS22, RNA in situ) PMID:16455310
- Pdcd10 (programmed cell death 10): (TS22, RNA in situ) PMID:16455310
- Gnas (GNAS complex locus): (TS18, RNA in situ) PMID:11118888
- Elk3 (ETS transcription factor ELK3): (TS15, RNA in situ) PMID:11287193
- Foxc1 (forkhead box C1): (TS18, RNA in situ) PMID:10474162
- Fhl2 (four and a half LIM domains 2): (TS22, RNA in situ) PMID:10906474
- Ptprm (protein tyrosine phosphatase receptor type M): (TS22, RNA in situ) PMID:9510027
- Tll1 (tolloid-like): (TS15, RNA in situ) PMID:10331975; (TS17, RNA in situ) PMID:10331975
- Gata6 (GATA binding protein 6): (TS20, RNA in situ) PMID:18191120; (TS14, RNA in situ) PMID:10608869
- Popdc2 (popeye domain containing 2): (TS21, knock-in reporter) PMID:18189275
- Krit1 (KRIT1, ankyrin repeat containing): (TS22, RNA in situ) PMID:16455310
- Samd1 (sterile alpha motif domain containing 1): (TS22, RT-PCR) PMID:36810619
- Mpp1 (membrane protein, palmitoylated): (TS20, RNA in situ) PMID:17584769
- Adam8 (a disintegrin and metallopeptidase domain 8): (TS22, RNA in situ) PMID:15580619
- Zfp24 (zinc finger protein 24): (TS17, RNA in situ) PMID:18096443
- Flt1 (FMS-like tyrosine kinase 1): (TS19, knock-in reporter) PMID:8875071
- Smarca4 (SWI/SNF related, matrix associated, actin dependent regulator of chromatin, subfamily a, member 4): (TS17, immunohistochemistry) PMID:23406903
- Alx4 (aristaless-like homeobox 4): (TS14, immunohistochemistry) PMID:16892173
- Smarca2 (SWI/SNF related BAF chromatin remodeling complex subunit ATPase 2): (TS14, immunohistochemistry) PMID:11231080
- Slit3 (slit guidance ligand 3): (TS21, RNA in situ) PMID:14550534
- Limk1 (LIM domain kinase 1): (TS15, RNA in situ) PMID:8541208
- Nos3 (nitric oxide synthase 3, endothelial cell): (TS19, RNA in situ) PMID:18556578
- Amer1 (APC membrane recruitment 1): (TS17, RNA in situ) PMID:20503382; (TS15, RNA in situ) PMID:20503382
- Pitx2 (paired-like homeodomain transcription factor 2): (TS26, immunohistochemistry) PMID:10822271; (TS18, RNA in situ) PMID:8944018; 2 more
- Hhex (hematopoietically expressed homeobox): (TS13, RNA in situ) PMID:9389666
- Tagln (transgelin): (TS17, RNA in situ) PMID:8575061
- Bmpr1b (bone morphogenetic protein receptor, type 1B): (TS20, RNA in situ) PMID:7750489
- Egfl7 (EGF-like domain 7): (TS17, RNA in situ) PMID:14592969
- Pecam1 (platelet/endothelial cell adhesion molecule 1): (TS15, immunohistochemistry) PMID:16892173; (TS14, immunohistochemistry) PMID:11231080; 1 more
- Hand1 (heart and neural crest derivatives expressed 1): (TS15, RNA in situ) PMID:9811571
- Bmp4 (bone morphogenetic protein 4): (TS15, RNA in situ) PMID:7579524
- Inhba (inhibin beta-A): (TS20, RNA in situ) PMID:7821227
- Zmiz1 (zinc finger, MIZ-type containing 1): (TS15, RNA in situ) PMID:18053775
- Nr2f2 (nuclear receptor subfamily 2, group F, member 2): (TS17, immunohistochemistry) PMID:23406903
- Cxcl15 (C-X-C motif chemokine ligand 15): (TS20, immunohistochemistry) PMID:10714680
- Ambp (alpha 1 microglobulin/bikunin precursor): (TS20, RNA in situ) PMID:12204273
- Stab2 (stabilin 2): (TS17, immunohistochemistry) PMID:17626278
- Cd34 (CD34 antigen): (TS14, RNA in situ) PMID:9310481
- Aoc3 (amine oxidase, copper containing 3): (TS20, immunohistochemistry) PMID:18729210; (TS22, immunohistochemistry) PMID:18729210; 1 more
- Dact2 (dishevelled-binding antagonist of beta-catenin 2): (TS14, RNA in situ) PMID:16881060
- Erg (ETS transcription factor): (TS20, immunohistochemistry) PMID:20030844
- Acta2 (actin alpha 2, smooth muscle, aorta): (TS19, immunohistochemistry) PMID:8905017; (TS23, immunohistochemistry) PMID:17183527
- Ptpn23 (protein tyrosine phosphatase, non-receptor type 23): (TS20, knock-in reporter) PMID:19378249
- Epha4 (Eph receptor A4): (TS15, RNA in situ) PMID:11403717
- Kdr (kinase insert domain protein receptor): (TS17, RNA in situ) PMID:14592969; (TS15, RNA in situ) PMID:11287193; 2 more
- Gata2 (GATA binding protein 2): (TS26, knock-in reporter) PMID:17395646
- Pitx1 (paired-like homeodomain transcription factor 1): (TS15, RNA in situ) PMID:9226452
- Cdh5 (cadherin 5): (TS20, immunohistochemistry) PMID:20030844

Further genes annotated to more specific terms (8):
Adgrg6, Aff1, Akr1c6, Col4a5, Col6a1, Fn1, Msx1, Twist1
